# glyoxylate reductase (NADPH) activity

Organism: Rattus norvegicus
Source: Gene Ontology annotations
Aspect: molecular function
Evidence codes: IBA biological aspect of ancestor; IDA direct assay; IEA electronic annotation; ISO sequence orthology

Catalysis of the reaction: glycolate + NADP+ = glyoxylate + NADPH + H+.

Genes annotated directly (1):
- Grhpr (glyoxylate and hydroxypyruvate reductase): enables, IDA PMID:2689175; IBA; IEA; ISO

Identifier: GO:0030267
Parent terms: is a glyoxylate reductase activity
